Organism: Homo sapiens
Source: Harmonizome dataset ENCODE Transcription Factor Binding Site Profiles (part 1 of 3)
Set type: transcription factor binding site profile
Association: gene-transcription factor binding site profile associations by binding of transcription factor near transcription start site of gene in cell line
Measurement: transcription factor DNA-binding by ChIP-seq

Genes (6756):
A2ML1, AAA1, AAAS, AADACL4, AADAT, AAMDC, AANAT, AARS2, AARSD1, AASDHPPT, ABCA1, ABCA15P, ABCA17P, ABCA2, ABCA3, ABCB10, ABCB6, ABCB7, ABCB8, ABCC10, ABCC3, ABCC5, ABCD1, ABCD2, ABCD4,
ABCE1, ABHD13, ABHD14A, ABHD14A-ACY1, ABHD14B, ABHD15, ABHD4, ABHD5, ABHD6, ABHD8, ABI1, ABITRAM, ABL1, ABLIM3, ABR, ABT1, ABTB2, ABTB3, ACAD10, ACAD11, ACADVL, ACAP3, ACBD4, ACBD5, ACCS,
ACER2, ACER3, ACHE, ACIN1, ACKR3, ACO2, ACOT1, ACOT11, ACOT13, ACOT2, ACOX1, ACP2, ACSF2, ACSL3, ACSL5, ACSM1, ACSS2, ACTA2, ACTB, ACTL10, ACTL7B, ACTL8, ACTL9, ACTR1A, ACTR1B,
ACTR3C, ACVR1, ACVR1C, ACY1, ACYP2, ADAM11, ADAM12, ADAM15, ADAM17, ADAM22, ADAMTS1, ADAMTS10, ADAMTS16, ADAMTS17, ADAMTS19, ADAMTS4, ADAMTS7, ADAMTS8, ADAMTS9, ADAMTS9-AS2, ADAMTSL2, ADAMTSL4, ADAMTSL5, ADAP1, ADAP2,
ADCK1, ADCK2, ADCK5, ADCY1, ADCY4, ADD2, ADGRB2, ADGRG2, ADGRG3, ADGRG6, ADGRL1, ADIRF, ADISSP, ADM, ADNP, ADORA1, ADORA2A-AS1, ADORA2B, ADPGK, ADPRM, ADPRS, ADRA1A, ADRA1B, ADRA1D, ADRA2A,
ADRA2B, ADRA2C, ADRB3, ADRM1, ADSL, ADSS1, ADSS2, AFAP1L2, AFDN, AFDN-DT, AFF1, AFMID, AFP, AFTPH, AGAP1, AGAP2, AGAP3, AGBL1, AGBL2, AGBL3, AGFG1, AGMAT, AGO1, AGO2, AGPAT5,
AGRN, AGT, AGTR2, AGXT, AHCY, AHCYL1, AHDC1, AHNAK, AHRR, AHSA1, AHSA2P, AHSG, AIDA, AIF1L, AIG1, AIPL1, AIRIM, AJAP1, AJM1, AJUBA, AK3, AK9, AKAP1, AKAP8L, AKR1B1,
AKR1B15, AKR1C2, AKT1, AKTIP, ALAD, ALCAM, ALDH1A2, ALDH1B1, ALDH2, ALDH3A2, ALDH3B1, ALDH5A1, ALDH7A1, ALDH9A1, ALDOC, ALG10, ALG10B, ALG13, ALG1L1P, ALG3, ALG5, ALG6, ALG8, ALG9, ALK,
ALKBH1, ALKBH2, ALKBH4, ALKBH5, ALKBH8, ALOX12P2, ALOXE3, ALPL, ALS2CL, AMBP, AMDHD1, AMELX, AMER1, AMER3, AMFR, AMIGO2, AMPD3, AMPH, AMZ1, ANAPC10, ANAPC2, ANGEL1, ANGPTL4, ANGPTL5, ANK2,
ANKAR, ANKFY1, ANKH, ANKLE1, ANKLE2, ANKMY1, ANKRD10, ANKRD11, ANKRD13B, ANKRD13D, ANKRD17, ANKRD18A, ANKRD18B, ANKRD18DP, ANKRD19P, ANKRD2, ANKRD20A11P, ANKRD20A2P, ANKRD20A3P, ANKRD20A4P, ANKRD20A5P, ANKRD31, ANKRD36, ANKRD36B, ANKRD39,
ANKRD44, ANKRD46, ANKRD50, ANKRD52, ANKRD53, ANKRD6, ANKRD63, ANKRD9, ANKS6, ANO1, ANO3, ANO5, ANO6, ANO9, ANP32B, ANP32E, ANTKMT, ANTXR1, ANXA11, ANXA2P2, ANXA2R, ANXA3, ANXA7, AOC2, AOX1,
AP1AR, AP1B1P1, AP1G2, AP1S2, AP1S3, AP2A2, AP2M1, AP3B1, AP3M2, AP3S1, AP4B1, AP4E1, AP5S1, APAF1, APBA1, APBA2, APBA3, APBB2, API5, APLF, APLN, APLP2, APOA1, APOA5, APOB,
APOBEC1, APOBEC3B, APOC3, APOD, APOE, APOL1, APOL2, APOL4, APOL5, APOM, APOO, APP, APRT, AQP12B, AQP3, AQP6, AQP7, AQP8, AQR, ARAF, ARAP1, ARAP2, ARB2A, AREG, ARF5,
ARFGAP2, ARFIP1, ARFRP1, ARG2, ARGLU1, ARHGAP17, ARHGAP19, ARHGAP19-SLIT1, ARHGAP22, ARHGAP26, ARHGAP27, ARHGAP29, ARHGAP4, ARHGAP40, ARHGAP42, ARHGDIA, ARHGEF12, ARHGEF16, ARHGEF17, ARHGEF2, ARHGEF3, ARHGEF39, ARHGEF40, ARID1B, ARID2,
ARID5B, ARIH1, ARIH2, ARIH2OS, ARK2N, ARL15, ARL2, ARL2-SNX15, ARL3, ARL4A, ARL5C, ARL6, ARL6IP1, ARL6IP6, ARL8B, ARMC12, ARMC2, ARMC5, ARMC6, ARMCX5, ARMCX5-GPRASP2, ARMCX6, ARMH3, ARPC3, ARPC5,
ARPC5L, ARRB1, ARRB2, ARRDC1-AS1, ARRDC3, ARSA, ARSF, ARSG, ARSI, ART1, ART4, ARTN, ARV1, ARVCF, ASAP1-IT1, ASAP2, ASAP3, ASB1, ASB12, ASB16, ASB6, ASB8, ASB9, ASB9P1, ASF1A,
ASF1B, ASGR1, ASIC1, ASIP, ASNSD1, ASPHD1, ASRGL1, ASS1, ASTL, ATAD2B, ATAD3B, ATCAY, ATF1, ATF4, ATF7IP, ATG101, ATG12, ATG13, ATG16L1, ATG16L2, ATG2A, ATL1, ATL2, ATM, ATMIN,
ATN1, ATOH7, ATOSA, ATOSB, ATP1B3, ATP2A3, ATP2B2, ATP2B4, ATP2C2, ATP5F1D, ATP5MC2, ATP5ME, ATP5MJ, ATP5MK, ATP6AP1, ATP6V0A1, ATP6V0B, ATP6V0C, ATP6V0CP3, ATP6V0D1, ATP6V0E1, ATP6V0E2, ATP6V1A, ATP6V1C2, ATP6V1D,
ATP6V1F, ATP6V1G1, ATP6V1G2, ATP7A, ATP8B2, ATP8B3, ATP9A, ATRNL1, ATXN1, ATXN3, ATXN7L1, ATXN7L3, ATXN7L3B, AURKAIP1, AVIL, AVPI1, AVPR1A, AVPR1B, AXIN1, AXIN2, AZGP1P1, AZI2, AZIN1, B2M, B3GALNT2,
B3GALT4, B3GALT6, B3GAT2, B3GAT3, B3GLCT, B3GNT7, B4GALNT1, B4GALT3, B4GALT4, B4GALT6, B4GALT7, B9D1, BACC1, BACE1, BACE2, BAD, BAG1, BAG3, BAHD1, BAIAP2L1, BAK1, BAMBI, BANF1, BANK1, BANP,
BARX2, BASP1, BASP1-AS1, BATF2, BATF3, BAZ2A, BBOX1, BBS10, BBS12, BBS5, BCAM, BCAP29, BCAP31, BCAR3, BCAS4, BCAT1, BCKDK, BCL11A, BCL11B, BCL2, BCL2L1, BCL2L10, BCL2L11, BCL2L2, BCL2L2-PABPN1,
BCL6B, BCL7C, BCO2, BCOR, BCORP1, BCR, BCRP2, BCS1L, BDH2, BDP1, BECN1, BEND3, BEND6, BEST4, BEX1, BEX5, BGN, BHLHE40, BHLHE41, BHMT, BICD1, BICD2, BICDL1, BICDL2, BICDL3P,
BICRAL, BIK, BIRC2, BIRC3, BIRC7, BIVM, BLCAP, BLID, BLM, BLOC1S3, BLOC1S5, BLOC1S5-TXNDC5, BLTP2, BLTP3A, BLVRB, BMERB1, BMF, BMP1, BNIP1, BNIP2, BOD1, BOD1L1, BOLA2, BOLA2B, BOLA3,
BOLA3-DT, BOLL, BORCS5, BPGM, BPI, BPIFA2, BPIFB1, BPNT1, BPTF, BRAF, BRAP, BRAT1, BRCA1, BRD10, BRD3OS, BRD4, BRD7, BRD8, BRF2, BRI3BP, BROX, BRPF3, BRSK2, BRWD1, BRWD1-AS1,
BRWD3, BSPRY, BTBD1, BTBD17, BTBD18, BTBD19, BTC, BTF3, BTG1, BTG2, BTN1A1, BTN2A1, BTN2A3P, BUB1, BYSL, BZW1, C11orf16, C11orf24, C11orf52, C11orf86, C12orf42, C12orf56, C12orf57, C12orf71, C14orf119,
C14orf132, C15orf40, C16orf86, C16orf95, C17orf75, C18orf54, C19orf12, C1GALT1, C1GALT1C1, C1orf115, C1orf141, C1orf174, C1orf210, C1orf220, C1orf35, C1orf50, C1orf52, C1orf56, C1QBP, C1QC, C1QL1, C1QL2, C1QL3, C1QL4, C1QTNF8,
C1R, C1RL, C1RL-AS1, C1S, C20orf141, C20orf203, C20orf96, C21orf58, C22orf31, C2CD3, C2CD4A, C2CD5, C2orf42, C2orf66, C2orf72, C3orf18, C3orf36, C3orf49, C3orf80, C4orf46, C5AR1, C6orf141, C6orf89, C7orf57, C8G,
C9orf163, C9orf40, C9orf50, CA1, CA11, CA13, CA14, CA2, CAAP1, CAB39, CAB39L, CABLES2, CABP1, CACNA1H, CACNA1S, CACNB3, CACNG1, CACNG7, CACYBP, CADM1, CADPS, CADPS2, CAGE1, CALB1, CALB2,
CALCB, CALHM5, CALM2, CAMK1D, CAMK2D, CAMLG, CAMTA2, CAP1, CAPN1, CAPN11, CAPN13, CAPN5, CAPN7, CAPNS1, CAPRIN2, CAPZA1, CARD9, CARINH, CARM1, CARMIL1, CARMIL2, CARNMT1, CARS1, CASC2, CASD1,
CASK, CASKIN1, CASKIN2, CASP10, CASP6, CASP7, CASP8, CASP9, CASTOR1, CASTOR3P, CATIP, CATSPER2, CATSPER4, CATSPERD, CATSPERG, CATSPERZ, CAV1, CBL, CBLC, CBLL1, CBLN2, CBR4, CBS, CBX2, CBX4,
CBX6, CBY2, CC2D1B, CC2D2B, CCBE1, CCDC102A, CCDC106, CCDC107, CCDC110, CCDC124, CCDC127, CCDC137, CCDC142, CCDC144A, CCDC144BP, CCDC144CP, CCDC144NL, CCDC148, CCDC149, CCDC150, CCDC159, CCDC163, CCDC171, CCDC175, CCDC178,
CCDC184, CCDC28B, CCDC38, CCDC39, CCDC42, CCDC43, CCDC47, CCDC59, CCDC6, CCDC63, CCDC66, CCDC7, CCDC73, CCDC74A, CCDC77, CCDC80, CCDC83, CCDC85A, CCDC85B, CCDC85C, CCDC87, CCDC88B, CCDC88C, CCDC90B, CCDC92,
CCDC93, CCDC97, CCDC9B, CCER1, CCL1, CCL13, CCL15, CCL16, CCL20, CCL27, CCL8, CCN1, CCN2, CCN3, CCNA2, CCNB2, CCND1, CCNDBP1, CCNE2, CCNF, CCNI2, CCNP, CCNT1, CCNT2, CCP110,
CCPG1, CCR1, CCR10, CCR5, CCS, CCT3, CCT4, CCZ1, CCZ1B, CD14, CD160, CD164, CD1B, CD209, CD22, CD24, CD274, CD276, CD2AP, CD2BP2, CD300C, CD300LB, CD300LG, CD38, CD55,
CD58, CD6, CD63, CD74, CD80, CD81, CD83, CD8A, CDADC1, CDAN1, CDC14A, CDC14B, CDC20, CDC20B, CDC25B, CDC26, CDC34, CDC37, CDC37L1, CDC40, CDC42BPA, CDC42BPB, CDC42BPG, CDC42EP1, CDC42EP2,
CDC42EP4, CDC42SE1, CDC42SE2, CDC50CP, CDC7, CDC73, CDCA4, CDCA8, CDH1, CDH2, CDH22, CDH24, CDH4, CDHR2, CDIPT, CDK10, CDK11A, CDK11B, CDK13, CDK14, CDK17, CDK2AP1, CDK3, CDK5, CDK5RAP1,
CDK5RAP3, CDK8, CDK9, CDKL1, CDKL4, CDKN2A, CDKN2A-AS1, CDKN2B, CDKN2B-AS1, CDKN2C, CDKN3, CDON, CDR2L, CDRT15, CDRT15P3, CDRT7, CDS2, CDX1, CDX2, CEACAM1, CEACAM3, CEACAM5, CEACAM6, CEACAM8, CEBPA,
CEBPB, CEBPD, CEBPE, CEBPG, CECR3, CELF1, CELF3, CELF5, CELSR2, CELSR3, CEMIP, CEMIP2, CENATAC, CEND1, CENPB, CENPL, CENPM, CENPN, CENPO, CENPS, CENPS-CORT, CENPV, CENPW, CEP104, CEP120,
CEP126, CEP135, CEP152, CEP162, CEP350, CEP43, CEP57, CEP70, CEP85, CEP95, CERCAM, CERK, CERS1, CES3, CES4A, CETN4P, CFAP126, CFAP157, CFAP184, CFAP20, CFAP210, CFAP251, CFAP276, CFAP299, CFAP410,
CFAP418, CFAP43, CFAP52, CFAP58, CFAP68, CFAP77, CFAP90, CFAP95, CFAP96, CFAP97, CFAP97D1, CFD, CFL1, CFLAR-AS1, CFP, CFTR, CGB1, CGB2, CGB7, CGNL1, CGRRF1, CHAF1A, CHCHD10, CHCHD4, CHCHD5,
CHCHD6, CHCT1, CHD1L, CHD2, CHD5, CHD6, CHD9, CHDH, CHEK1, CHEK2, CHGB, CHLSN, CHMP4A, CHMP4C, CHMP5, CHMP6, CHP1, CHPF, CHPT1, CHRNA1, CHRNA3, CHRNA7, CHRNB1, CHRND, CHRNE,
CHST11, CHST13, CHST14, CHST15, CHST7, CHSY1, CHSY3, CHUK, CIAO1, CIAO2A, CIAO3, CIART, CIB1, CIB2, CIC, CILK1, CILP, CIMAP3, CIMIP2A, CIMIP2C, CIMIP5, CIROZ, CISD3, CISH, CITED1,
CITED2, CITED4, CIZ1, CKB, CKLF, CKLF-CMTM1, CKS1B, CLASP2, CLASRP, CLCF1, CLCN2, CLCN3, CLCNKA, CLCNKB, CLDN1, CLDN2, CLDN23, CLDN4, CLDN6, CLDN9, CLEC11A, CLEC12B, CLEC14A, CLGN, CLIC3,
CLIC4, CLIP1, CLN3, CLOCK, CLPB, CLSTN2, CLSTN3, CLTA, CLTB, CLU, CLUHP3, CLUL1, CLYBL, CMIP, CMKLR1, CMPK1, CMPK2, CMTM3, CMTM4, CMTM8, CNEP1R1, CNIH1, CNKSR2, CNMD, CNN2,
CNN3, CNNM2, CNNM3, CNNM4, CNOT10, CNOT11, CNOT4, CNOT6L, CNOT7, CNPPD1, CNPY1, CNPY2, CNTFR, CNTN5, CNTNAP1, CNTNAP4, COBLL1, COCH, COG1, COG2, COG3, COG8, COIL, COL11A1, COL12A1,
COL13A1, COL14A1, COL16A1, COL19A1, COL1A1, COL1A2, COL20A1, COL21A1, COL22A1, COL23A1, COL26A1, COL27A1, COL2A1, COL5A2, COL6A4P1, COL8A2, COL9A2, COLCA1, COMMD2, COMMD7, COMTD1, COPE, COPS5, COPS7B, COPZ1,
COPZ2, COQ10A, COQ10B, COQ2, COQ5, COQ6, CORIN, CORO1C, CORO2A, CORO7, CORO7-PAM16, COX11, COX14, COX15, COX6A1, COX7A2L, COX7B, COX8A, COX8C, COXFA4L2, COXFA4L3, CPA1, CPE, CPEB3, CPED1,
CPLX2, CPN2, CPNE2, CPNE3, CPNE4, CPNE5, CPNE8, CPS1-IT1, CPSF1, CPSF4L, CPSF7, CPZ, CR1, CR2, CRABP2, CRAT, CRB2, CRBN, CRCP, CREB1, CREB3, CREB3L2, CREB3L4, CREB5, CREBBP,
CREBZF, CREG2, CRELD1, CREM, CRH, CRIM1, CRIP1, CRIP3, CRIPT, CRK, CRKL, CRLF1, CRLF3, CRMA, CRPPA, CRTC2, CRY1, CRYAA, CRYBA2, CRYBB2P1, CRYBG1, CRYGB, CRYM, CRYZ, CSDC2,
CSDE1, CSF3, CSH1, CSH2, CSHL1, CSK, CSMD3, CSNK1A1, CSNK1G1, CSNK1G2, CSNK2A2, CSPP1, CSRNP1, CSRP1, CSRP2, CST9, CSTF3, CT45A1, CT45A3, CT45A5, CT45A6, CT62, CTAG1A, CTAG1B, CTCF,
CTCFL, CTDNEP1, CTDSPL2, CTHRC1, CTIF, CTNNA1, CTNNA2, CTNNA3, CTNND2, CTR9, CTRL, CTSA, CTSD, CTSL, CTSO, CTTNBP2NL, CTXN1, CUL4A, CUL5, CUL7, CUTA, CUTC, CUX1, CUX2, CWF19L2,
CX3CL1, CX3CR1, CXADR, CXCL1, CXCL11, CXCL12, CXCL2, CXCL3, CXCR3, CXCR4, CXorf49B, CXorf58, CXorf66, CXXC1, CXXC5, CYB561, CYB561D1, CYB5A, CYB5D1, CYB5R1, CYB5R4, CYBRD1, CYC1, CYFIP2, CYP1A1,
CYP1B1, CYP20A1, CYP26A1, CYP27B1, CYP2D6, CYP3A4, CYP3A7, CYP46A1, CYP4F12, CYP4V2, CYP51A1, CYP7B1, CYREN, CYRIB, CYS1, CYSTM1, D2HGDH, DAAM1, DAAM2, DAB1, DAB2, DACH2, DACT3, DAD1, DAGLA,
DALRD3, DAPK1, DAPK2, DAPK3, DARS2, DAZAP1, DBIL5P, DBNDD1, DCAF12, DCAF15, DCAF17, DCAF5, DCC, DCDC1, DCLK3, DCLRE1B, DCLRE1C, DCTD, DCTN1, DCTN6, DCTPP1, DCUN1D2, DCXR, DDAH1, DDAH2,
DDB2, DDHD1, DDHD2, DDIT3, DDIT4, DDN, DDOST, DDTL, DDX18, DDX20, DDX21, DDX23, DDX27, DDX3X, DDX3Y, DDX42, DDX46, DDX47, DDX49, DDX5, DDX55, DDX6, DDX60, DEAF1, DECR1,
DECR2, DEDD, DEDD2, DEF6, DEF8, DEFB121, DEFB123, DEFB132, DEGS1, DEK, DENND1C, DENND3, DENND4B, DENND6B, DENR, DEPDC1, DEPDC1B, DEPP1, DEPTOR, DESI2, DET1, DFFB, DGAT1, DGAT2, DGKA,
DGKD, DGKH, DHDH, DHFR, DHODH, DHPS, DHRS13, DHRS4, DHRS4-AS1, DHRS4L1, DHRS7, DHX29, DHX34, DHX35, DHX8, DIAPH1, DIO3, DIP2A, DIP2B, DIPK1A, DIPK2A, DIRC3, DISC1, DISP2, DISP3,
DKC1, DKK1, DKK2, DKKL1, DLAT, DLD, DLEC1, DLG4, DLGAP1, DLK2, DLL1, DLL3, DLL4, DLX1, DLX2, DLX3, DMAC2, DMAC2L, DMC1, DMKN, DMRT1, DMRTA1, DMTN, DMXL2, DNAAF1,
DNAAF2, DNAAF3, DNAAF9, DNAH10, DNAH7, DNAJB1, DNAJB2, DNAJB8-AS1, DNAJC11, DNAJC12, DNAJC16, DNAJC22, DNAJC24, DNAJC6, DNASE1, DNASE1L1, DND1, DNER, DNLZ, DNM1, DNM1P46, DNM2, DNMBP, DNMT3A, DNMT3B,
DNPEP, DNPH1, DNTTIP1, DOC2GP, DOCK3, DOCK5, DOCK8, DOCK8-AS1, DOK2, DOP1A, DPAGT1, DPH1, DPH7, DPP3, DPP8, DPP9, DPY19L1, DPY30, DPYSL5, DRAM1, DRAXIN, DRC12, DRC2, DRC4, DRC8,
DRD3, DRG2, DSC2, DSE, DSEL, DSN1, DSTN, DTD1, DTL, DTWD1, DTWD2, DTX4, DUSP1, DUSP10, DUSP11, DUSP12, DUSP13B, DUSP14, DUSP16, DUSP18, DUSP2, DUSP23, DUSP28, DUSP3, DUSP4,
DUSP5, DUSP7, DUSP9, DVL1, DYNC1LI2, DYNC2H1, DYNLL1, DYNLL2, DYRK2, DYRK3, DYSF, DZIP1L, E2F1, E2F3, E4F1, EARS2, EBF4, ECD, ECE2, ECEL1, ECHDC2, ECI1, ECSIT, EDA, EDAR,
EDEM2, EDN1, EDN2, EEA1, EEF1A2, EEF1AKMT2, EEF2, EEF2K, EEIG2, EFCAB11, EFCAB13, EFHD1, EFNA2, EFNA4, EFNB1, EFNB2, EFR3B, EGFEM1P, EGFLAM, EGLN2, EGR1, EGR2, EGR3, EGR4, EHBP1L1,
EHD1, EHD2, EHD3, EHD4, EHMT1, EI24, EID2, EID2B, EIF1, EIF1AD, EIF1AY, EIF1B, EIF2B4, EIF2B5, EIF2D, EIF2S1, EIF2S3, EIF3C, EIF3F, EIF3G, EIF3I, EIF4A1, EIF4E, EIF4EBP1, EIF4EBP2,
EIF4EBP3, EIF4ENIF1, EIF5B, ELAPOR1, ELAPOR2, ELAVL3, ELF3, ELF4, ELF5, ELFN1, ELFN2, ELK1, ELK4, ELL, ELL2, ELL3, ELMO1, ELMO3, ELMOD2, ELN, ELOA2, ELOA3P, ELOF1, ELOVL2, ELOVL4,
ELOVL7, ELP1, ELP3, ELP5, ELP6, EMC4, EMC9, EME2, EMID1, EML3, EML5, EMP2, ENAH, ENC1, ENDOG, ENDOV, ENKD1, ENOPH1, ENOSF1, ENOX1, ENPP1, ENTPD2, ENTPD6, ENTREP2, EOGT,
EOLA2, EOMES, EP400, EPB41L4A, EPB41L4A-AS1, EPB41L4B, EPB41L5, EPB42, EPC1, EPC2, EPCIP-AS1, EPDR1, EPGN, EPHA1, EPHA10, EPHA2, EPHA4, EPHA6, EPHB1, EPHB2, EPHB3, EPHB4, EPHB6, EPHX1, EPHX3,
EPHX4, EPN1, EPN2, EPN3, EPO, EPOP, EPOR, EPPIN, EPPIN-WFDC6, EPRS1, EPS15, EPS8L2, EPX, ERAL1, ERAS, ERBB2, ERBB3, ERBIN, ERC1, ERC2, ERCC4, ERCC5, ERI1, ERI2, ERLIN2,
ERMAP, ERMN, ERMP1, ERP27, ERP29, ESAM, ESCO1, ESPL1, ESPN, ESR1, ESR2, ESRP1, ESRP2, ESRRA, ESS2, ESYT1, ESYT2, ETFDH, ETS2, ETV1, EVA1C, EVC, EVC2, EVI5L, EVPL,
EVPLL, EXD1, EXD3, EXO1, EXO5, EXOC3L4, EXOC8, EXOG, EXOSC1, EXOSC3, EXOSC6, EXOSC8, EXT2, EXTL3, EYA1, EYA3, EZH1, F10, F11R, F13B, F2R, F5, FA2H, FAAH2, FABP1,
FADS1, FADS2, FADS6, FAF1, FAF2, FAHD2A, FAIM, FAIM2, FAM106A, FAM106C, FAM107A, FAM111A, FAM124A, FAM131A, FAM131C, FAM133B, FAM13B, FAM149B1, FAM151B, FAM156A, FAM161A, FAM161B, FAM162A, FAM167A, FAM167B,
FAM171A1, FAM171A2, FAM174B, FAM177B, FAM184A, FAM187B, FAM193B, FAM194C, FAM199X, FAM201A, FAM20A, FAM20C, FAM215A, FAM216A, FAM217B, FAM220A, FAM222A, FAM223A, FAM223B, FAM224A, FAM224B, FAM225A, FAM225B, FAM226A, FAM226B,
FAM227B, FAM229B, FAM234A, FAM241B, FAM32A, FAM3C, FAM43A, FAM47E-STBD1, FAM50B, FAM53B, FAM66B, FAM66C, FAM66D, FAM66E, FAM76A, FAM76B, FAM78A, FAM78B, FAM86C1P, FAM89B, FAM90A25P, FAM99A, FANCA, FANCF, FANCI,
FANCL, FANCM, FARP1, FAS, FAS-AS1, FASN, FASTKD4, FASTKD5, FAT4, FAXC, FAXDC2, FBLN1, FBN3, FBRS, FBXL14, FBXL19-AS1, FBXL8, FBXL9P, FBXO11, FBXO16, FBXO17, FBXO2, FBXO21, FBXO31, FBXO33,
FBXO34, FBXO38, FBXO4, FBXO42, FBXO43, FBXO44, FBXO46, FBXO48, FBXO6, FBXO7, FBXW5, FBXW9, FCHO2, FCHSD2, FCN3, FCSK, FDPS, FDX1, FDXACB1, FEM1A, FEM1B, FEN1, FERMT1, FERMT2, FERMT3,
FES, FFAR1, FFAR3, FGD6, FGF1, FGF17, FGF18, FGF7, FGF8, FGF9, FGFBP2, FGFBP3, FGFR1, FGFR2, FGFR4, FHIP2A, FHIP2B, FHIT, FHOD1, FHOD3, FIBCD1, FIBP, FICD, FIG4, FIGLA,
FIGN, FIMP1, FIS1, FITM2, FJX1, FKBP10, FKBP11, FKBP3, FKBP4, FKBP7, FLAD1, FLJ25758, FLJ33534, FLJ36777, FLJ42102, FLJ42351, FLJ42627, FLJ43879, FLJ45513, FLNA, FLNB, FLOT2, FLRT2, FLRT3, FLT3LG,
FLT4, FLVCR2, FMC1, FMNL3, FMO4, FMOD, FNBP1, FNBP1L, FNDC1, FNDC3A, FNDC5, FNDC8, FNTB, FOLR3, FOS, FOSB, FOXA1, FOXA2, FOXA3, FOXC1, FOXD2, FOXK1, FOXN2, FOXO1, FOXO3,
FOXQ1, FOXS1, FPGS, FRA10AC1, FRAS1, FRAT1, FRAT2, FREM2, FRG1, FRMD3, FRMD4B, FRMD5, FRMD6-AS1, FRRS1, FRS2, FRS3, FRY, FRYL, FSAF1, FSBP, FSCB, FSCN2, FSD1L, FSIP2, FST,
FSTL4, FTCD, FTCDNL1, FTSJ1, FTSJ3, FTX, FUBP1, FUCA1, FUCA2, FUNDC1, FUNDC2, FUT8, FUT9, FXN, FXR1, FXR2, FXYD3, FXYD5, FXYD7, FYB2, FYTTD1, FZD4, FZD5, FZD7, FZD8,
FZD9, G3BP1, GAA, GAB1, GAB2, GAB3, GAB4, GABARAP, GABBR2, GABPB2, GABRA5, GABRB1, GAD1, GADD45B, GADD45G, GAK, GAL3ST4, GALK1, GALNS, GALNT10, GALNT11, GALNT12, GALNT13, GALNT16, GALNT18,
GALNT4, GALR2, GALR3, GALT, GAMT, GAPVD1, GAREM1, GAREM2, GARIN1A, GAS1, GAS2L1, GASK1B, GATA2, GATA3, GATA4, GATA6, GATAD1, GATAD2A, GATAD2B, GATB, GATD1, GATM, GBA1LP, GBA2, GBE1,
GBX1, GBX2, GCFC2, GCG, GCH1, GCHFR, GCLC, GCLM, GCNT3, GDAP1L1, GDAP2, GDE1, GDF1, GDF15, GDF5, GDF6, GDF7, GDF9, GDNF, GDPD1, GDPD2, GDPD3, GDPD5, GDPGP1, GEM,
GEMIN4, GEMIN6, GFAP, GFER, GFI1, GFI1B, GFM1, GFM2, GFOD1, GFRA3, GFRA4, GFUS, GGA1, GGA3, GGACT, GGH, GGNBP1, GGT3P, GGT5, GGT6, GGT7, GGT8P, GGTA1P, GGTLC2, GH1,
GH2, GHDC, GHR, GHRLOS, GIGYF1, GIMAP5, GINM1, GINS4, GIPC2, GIPC3, GIT1, GJA10, GJC1, GJC3, GJD3, GK5, GKAP1, GLCE, GLI1, GLIPR1L1, GLIPR1L2, GLIPR2, GLIS2, GLOD4, GLOD5,
GLP2R, GLRA1, GLRA2, GLTP, GLTPD2, GLUD2, GMFB, GMIP, GMPPA, GMPR, GMPS, GNA14, GNAI1, GNAS, GNAS-AS1, GNAT1, GNB5, GNMT, GNPAT, GNPDA1, GNPDA2, GNPTAB, GOLIM4, GOLT1A, GON7,
GOPC, GORASP2, GOSR1, GOT1L1, GOT2, GP1BB, GP2, GPAA1, GPAT2, GPAT4, GPATCH4, GPBAR1, GPC6, GPCPD1, GPER1, GPHA2, GPKOW, GPN3, GPR108, GPR137C, GPR142, GPR156, GPR160, GPR17, GPR3,
GPR35, GPR37L1, GPR55, GPR62, GPR68, GPRASP1, GPRASP2, GPRC5A, GPRC5B, GPRIN1, GPSM2, GPT2, GPX4, GPX8, GRAMD1A, GRAMD1C, GRAP, GRAPL, GRB14, GRB2, GREB1, GREB1L, GRHPR, GRIA3, GRIA4,
GRIK2, GRIK3, GRIK4, GRIN2A, GRIN2C, GRIN3A, GRIN3B, GRK2, GRK5, GRM8, GRN, GRPR, GRWD1, GSDMB, GSDMD, GSE1, GSG1L, GSS, GSTA4, GSTM3, GSTT1, GSTZ1, GTF2E2, GTF2F1, GTF2F2,
GTF2I, GTF2IRD2, GTF2IRD2B, GTF3A, GTPBP10, GTPBP4, GTSE1, GTSE1-DT, GUCY1A2, GUCY2EP, GUK1, GULP1, GUSBP1, GUSBP2, GUSBP4, GUSBP5, GXYLT1, GXYLT2, GYG1, GYG2P1, GYS1, GZF1, H1-10, H1-10-AS1, H2AC13,
H2AC19, H2AC20, H2AC21, H2AC25, H2AC4, H2AC8, H2AX, H2AZ1, H2AZ2, H2BC13, H2BC21, H2BC26, H2BC8, H2BC9, H3-3A, H3-3B, H3C14, H3C15, H3C2, H3C3, H3C7, H3P6, H4C11, H4C12, H4C14,
H4C15, H4C16, H4C2, H4C3, H4C4, H4C5, H6PD, HABP4, HACD1, HACD3, HADHA, HADHB, HAO2, HAP1, HAPLN1, HAPLN2, HAPLN3, HARBI1, HAS2, HAS3, HAUS3, HAUS7, HAX1, HBA2, HBEGF,
HBP1, HBQ1, HCAR1, HCFC1, HCG25, HCN1, HCN2, HCN3, HCRT, HCRTR1, HDAC10, HDAC2, HDAC3, HDAC5, HDAC7, HDAC8, HDDC3, HDGFL3, HDHD5, HDLBP, HEATR3, HEATR5A, HEBP1, HEBP2, HECTD1

Set: CTCF_HepG2_hg19_4
